Organism: Caenorhabditis elegans
Source: WormEnrichr library Coexpression Predicted GO Biological Process 2018
Set type: genes predicted for the term from their co-expression with genes already linked to it

Genes (200):
cnnm-5, marc-1, F59A3.8, abt-1, F25F2.1, Y69F12A.1, ZK970.8, M05D6.1, W03G9.5, F35C11.3, Y71G12B.27, K06H7.8, C55C3.4, spe-8, F57B9.8, clp-3, F21F3.2, R11E3.1, wht-5, Y47G6A.13, cdc-25.4, C56G2.5, F23C8.7, K09E4.1, C14A4.13,
K09B11.5, frk-1, spe-6, F38E1.3, T05F1.8, C27D8.1, C18H7.4, Y65B4A.9, ZK354.6, F53C3.1, Y38H8A.4, ZC581.2, T06C10.3, scrm-8, R10D12.10, T05C12.1, ZK507.1, C02G6.2, W01B6.5, spe-4, spe-10, hecw-1, C49C8.1, C09D4.3, spe-12,
R13H9.6, msp-77, F41G3.5, Y116A8C.24, acl-13, C56A3.8, clp-6, F37A4.5, uggt-2, alg-3, abt-5, catp-4, T09B4.7, B0207.7, Y39G8C.2, C08F8.6, K07A3.3, mps-3, his-70, C10G11.8, tag-314, cpb-1, aqp-3, nape-2, F22B3.8,
T11F8.4, C50F4.10, kmo-2, spe-15, tat-3, Y106G6E.1, snf-7, cnnm-4, ttbk-8.2, marc-2, C34B2.3, ZK1251.3, B0524.2, ant-1.3, dhhc-12, tag-344, ZK622.1, C14C10.1, ZC581.7, M7.7, abt-6, snf-5, T21G5.1, Y52D5A.2, C28A5.6,
wht-8, ant-1.4, T05A7.6, pck-3, scrm-5, wht-6, C55B7.10, scrm-7, R05H5.4, Y43C5B.2, spe-17, kin-5, fer-1, elo-8, rnh-1.1, immt-2, kin-21, C28F5.4, rpn-6.2, msp-38, scrm-6, sulp-6, fog-3, mib-1, ttbk-2.1,
F56F4.3, glna-3, F26A1.3, spe-55, D2045.5, nkb-2, ncr-2, Y92H12A.2, W06F12.3, glo-4, C33F10.12, H05L14.1, spe-19, F32B4.2, spe-41, alg-4, W02B12.12, kin-14, tag-191, K11C4.1, cysl-4, F26A1.4, ZK945.8, ect-2, F23C8.8,
fis-1, T25B9.5, B0218.5, C27A7.5, Y106G6D.4, W03A5.1, wht-4, kin-26, F59A6.4, cyc-2.2, gsp-4, gsp-3, T25B9.4, T15B12.2, twk-37, hcp-2, cpb-2, C05C12.1, ZK666.8, T19D12.5, snf-9, acdh-8, F36H12.9, cyn-2, ttbk-2.2,
ttbk-8.1, spe-21, F33D11.7, snf-2, Y71F9AL.2, snf-10, F26E4.5, anp-1, ZK507.3, C27D6.11, gskl-2, C03C10.2, Y69E1A.3, ZK596.2, spe-5, C35E7.10, C25A8.5, cbs-2, kin-24, elo-7, C06A8.6, D2024.1, gcy-2, kin-35, ZK354.2

Set: regulation of cell proliferation (GO:0042127)
